KENPAULLONE
Homo sapiens, Probes & Drugs

Targets (82):
- ABL1 (ABL proto-oncogene 1, non-receptor tyrosine kinase): biochemical pActivity 6.8
- ALDH1A1 (aldehyde dehydrogenase 1 family member A1): biochemical pActivity 4.55
- AURKA (aurora kinase A): biochemical pActivity 5.9
- AURKB (aurora kinase B): biochemical pActivity 5.2
- BLM (BLM RecQ like helicase): biochemical pActivity 4.25
- CCNA1 (cyclin A1): biochemical pActivity 6.17
- CCNA2 (cyclin A2): biochemical pActivity 6.17
- CCNB1 (cyclin B1): biochemical pActivity 6.4; cellular pActivity 6.4
- CCNB2 (cyclin B2): biochemical pActivity 6.4; cellular pActivity 6.4
- CCNB3 (cyclin B3): biochemical pActivity 6.4; cellular pActivity 6.4
- CCNE1 (cyclin E1): biochemical pActivity 5.12
- CCNE2 (cyclin E2): biochemical pActivity 5.12
- CCNT1 (cyclin T1): biochemical pActivity 7.19
- CCNT2 (cyclin T2): biochemical pActivity 7.19
- CDC42BPA (CDC42 binding protein kinase alpha): biochemical pActivity 5.3
- CDC7 (cell division cycle 7): biochemical pActivity 7.0
- CDK1 (cyclin dependent kinase 1): biochemical pActivity 6.4; cellular pActivity 6.4
- CDK2 (cyclin dependent kinase 2): biochemical pActivity 5.12
- CDK5 (cyclin dependent kinase 5): biochemical pActivity 6.07
- CDK5R1 (cyclin dependent kinase 5 regulatory subunit 1): biochemical pActivity 6.07
- CDK9 (cyclin dependent kinase 9): biochemical pActivity 7.19
- CHEK1 (checkpoint kinase 1): biochemical pActivity 5.4
- CHEK2 (checkpoint kinase 2): biochemical pActivity 6.2
- CHRM1 (cholinergic receptor muscarinic 1): biochemical pActivity 5.15
- CSF1R (colony stimulating factor 1 receptor): biochemical pActivity 5.7
- CSNK2A1 (casein kinase 2 alpha 1): biochemical pActivity 5.55
- CSNK2A2 (casein kinase 2 alpha 2): biochemical pActivity 4.7
- CSNK2A3 (casein kinase 2 alpha 3): biochemical pActivity 4.7
- CSNK2B (casein kinase 2 beta): biochemical pActivity 4.7
- CYP1A2 (cytochrome P450 family 1 subfamily A member 2): biochemical pActivity 6.8
- CYP2C9 (cytochrome P450 family 2 subfamily C member 9): biochemical pActivity 5.0
- CYP2D6 (cytochrome P450 family 2 subfamily D member 6 (gene/pseudogene)): biochemical pActivity 6.4
- CYP3A4 (cytochrome P450 family 3 subfamily A member 4): biochemical pActivity 4.9
- DYRK1A (dual specificity tyrosine phosphorylation regulated kinase 1A): biochemical pActivity 5.3
- FLT1 (fms related receptor tyrosine kinase 1): biochemical pActivity 6.4
- FLT3 (fms related receptor tyrosine kinase 3): biochemical pActivity 5.8
- FLT4 (fms related receptor tyrosine kinase 4): biochemical pActivity 6.4
- FYN (FYN proto-oncogene, Src family tyrosine kinase): biochemical pActivity 7.2
- GMNN (geminin DNA replication inhibitor): biochemical pActivity 5.2
- GSK3A (glycogen synthase kinase 3 alpha): biochemical pActivity 8.1
- GSK3B (glycogen synthase kinase 3 beta): inhibitor; biochemical pActivity 7.64; cellular pActivity 8.02
- HIF1A (hypoxia inducible factor 1 subunit alpha): biochemical pActivity 5.5
- HSD17B10 (hydroxysteroid 17-beta dehydrogenase 10): biochemical pActivity 4.4
- HTT (huntingtin): biochemical pActivity 5.65
- KDM4E (lysine demethylase 4E): biochemical pActivity 4.6
- KDR (kinase insert domain receptor): biochemical pActivity 5.7
- KMT2A (lysine methyltransferase 2A): biochemical pActivity 4.45
- LCK (LCK proto-oncogene, Src family tyrosine kinase): biochemical pActivity 6.06
- LIMK1 (LIM domain kinase 1): biochemical pActivity 5.1
- LMNA (lamin A/C): biochemical pActivity 5.25
- LYN (LYN proto-oncogene, Src family tyrosine kinase): biochemical pActivity 6.9
- MAPK1 (mitogen-activated protein kinase 1): biochemical pActivity 5.05
- MAPK3 (mitogen-activated protein kinase 3): biochemical pActivity 4.7
- MAPT (microtubule associated protein tau): biochemical pActivity 5.1
- MARK2 (microtubule affinity regulating kinase 2): biochemical pActivity 6.0
- MARK3 (microtubule affinity regulating kinase 3): biochemical pActivity 6.2
- MEN1 (menin 1): biochemical pActivity 4.45
- MTOR (mechanistic target of rapamycin kinase): cellular pActivity 4.63
- NFKB1 (nuclear factor kappa B subunit 1): biochemical pActivity 5.7
- NFO: biochemical pActivity 5.2
- NIN (ninein): biochemical pActivity 6.64
- NPC1 (NPC intracellular cholesterol transporter 1): biochemical pActivity 6.29
- PDPK1 (3-phosphoinositide dependent protein kinase 1): biochemical pActivity 5.9
- PFMRK: biochemical pActivity 4.82
- PHKA2 (phosphorylase kinase regulatory subunit alpha 2): biochemical pActivity 5.2
- PIM1 (Pim-1 proto-oncogene, serine/threonine kinase): biochemical pActivity 5.6
- PKM (pyruvate kinase M1/2): biochemical pActivity 5.5
- PLK4 (polo like kinase 4): biochemical pActivity 6.4
- PMP22 (peripheral myelin protein 22): biochemical pActivity 6.87
- RAB9A (RAB9A, member RAS oncogene family): biochemical pActivity 6.44
- RAF1 (Raf-1 proto-oncogene, serine/threonine kinase): biochemical pActivity 4.42
- REP: biochemical pActivity 5.82
- ROCK1 (Rho associated coiled-coil containing protein kinase 1): biochemical pActivity 5.7
- ROCK2 (Rho associated coiled-coil containing protein kinase 2): biochemical pActivity 5.6
- RORC (RAR related orphan receptor C): biochemical pActivity 4.6
- SMN1 (survival of motor neuron 1, telomeric): biochemical pActivity 4.88
- SRC (SRC proto-oncogene, non-receptor tyrosine kinase): biochemical pActivity 4.82
- STK3 (serine/threonine kinase 3): biochemical pActivity 6.2
- THPO (thrombopoietin): biochemical pActivity 6.8
- THRB (thyroid hormone receptor beta): biochemical pActivity 4.1
- TP53 (tumor protein p53): biochemical pActivity 4.8
- TSHR (thyroid stimulating hormone receptor): biochemical pActivity 4.4
